Organism: Homo sapiens
Source: MSigDB C2, Enrichment Map gene sets

Genes (23):
- MAP2K1 (mitogen-activated protein kinase kinase 1)
- CSNK2A1 (casein kinase 2 alpha 1)
- PIK3R1 (phosphoinositide-3-kinase regulatory subunit 1)
- PIK3CA (phosphatidylinositol-4,5-bisphosphate 3-kinase catalytic subunit alpha)
- STAT1 (signal transducer and activator of transcription 1)
- MAPK8 (mitogen-activated protein kinase 8)
- PRKCB (protein kinase C beta)
- EGF (epidermal growth factor)
- GRB2 (growth factor receptor bound protein 2)
- PLCG1 (phospholipase C gamma 1)
- JUN (Jun proto-oncogene, AP-1 transcription factor subunit)
- SHC1 (SHC adaptor protein 1)
- RAF1 (Raf-1 proto-oncogene, serine/threonine kinase)
- SOS1 (SOS Ras/Rac guanine nucleotide exchange factor 1)
- MAP2K4 (mitogen-activated protein kinase kinase 4)
- JAK1 (Janus kinase 1)
- FOS (Fos proto-oncogene, AP-1 transcription factor subunit)
- PRKCA (protein kinase C alpha)
- STAT3 (signal transducer and activator of transcription 3)
- HRAS (HRas proto-oncogene, GTPase)
- EGFR (epidermal growth factor receptor)
- MAP3K1 (mitogen-activated protein kinase kinase kinase 1)
- MAPK3 (mitogen-activated protein kinase 3)

Pathway: BIOCARTA_EGF_PATHWAY
